Organism: Arabidopsis thaliana
Source: Gene Ontology annotations
Aspect: biological process
Evidence codes: IBA biological aspect of ancestor

Genes annotated directly (1):
- SAR1: involved in, IBA

GO term: mRNA export from nucleus in response to heat stress
The directed movement of mRNA from the nucleus to the cytoplasm during a heat stimulus, a temperature stimulus above the optimal temperature for the organism; in particular, a process that enables an organism withstand exposure to temperatures that would otherwise lethally impair poly(A)+ mRNA-nucleus export.
Identifier: GO:0031990
Synonyms: mRNA export from cell nucleus during heat stress
Parent terms: is a mRNA export from nucleus; is a cellular response to heat; is a response to nitrogen compound
